Disease: Lesch-Nyhan Syndrome
Species: Homo sapiens
Database: DisGeNET, all sources
UMLS: C0023374
Class: Disease or Syndrome

Score 0.3 or more (1):
HPRT1

Score below 0.1, mostly text-mined (27):
- APP (amyloid beta precursor protein)
- APRT (adenine phosphoribosyltransferase)
- ADORA2A (adenosine A2a receptor)
- ATIC (5-aminoimidazole-4-carboxamide ribonucleotide formyltransferase/IMP cyclohydrolase)
- CGA (glycoprotein hormones, alpha polypeptide)
- CTNNB1 (catenin beta 1)
- DRD5 (dopamine receptor D5)
- F5 (coagulation factor V)
- HTR1A (5-hydroxytryptamine receptor 1A)
- IL2 (interleukin 2)
- MFAP1 (microfibril associated protein 1)
- PNP (purine nucleoside phosphorylase)
- RNASE1 (ribonuclease A family member 1, pancreatic)
- SLC2A1 (solute carrier family 2 member 1)
- SPN (sialophorin)
- TBX1 (T-box transcription factor 1)
- TH (tyrosine hydroxylase)
- XDH (xanthine dehydrogenase)
- FGF23 (fibroblast growth factor 23)
- ABCG2 (ATP binding cassette subfamily G member 2 (JR blood group))
- PDE10A (phosphodiesterase 10A)
- SLC2A6 (solute carrier family 2 member 6)
- SLC2A9 (solute carrier family 2 member 9)
- PRTFDC1 (phosphoribosyl transferase domain containing 1)
- PANK2 (pantothenate kinase 2)
- SLC22A12 (solute carrier family 22 member 12)
- MIR17 (microRNA 17)
